nitronate monooxygenase activity
Saccharomyces cerevisiae S288C, Gene Ontology annotations

Catalysis of the reaction: ethylnitronate + O2 = acetaldehyde + nitrite.

Identifier: GO:0018580
Synonyms: nitronate:oxygen 2-oxidoreductase (nitrite-forming) activity
Parent terms: is a oxidoreductase activity, acting on single donors with incorporation of molecular oxygen, incorporation of one atom of oxygen (internal monooxygenases or internal mixed function oxidases)
Aspect: molecular function
Evidence codes: IBA biological aspect of ancestor; IEA electronic annotation

Genes annotated directly (1):
- YJR149W (putative nitronate monooxygenase): enables, IEA; IBA
